Organism: Candida dubliniensis CD36
Source: Gene Ontology annotations
Aspect: biological process
Evidence codes: IEA electronic annotation

Genes annotated directly (2):
- ADE1 (phosphoribosylaminoimidazolesuccinocarboxamide synthase): acts upstream of or within, IEA
- ADE13 (adenylosuccinase): acts upstream of or within, IEA

Further genes annotated to more specific terms (11):
ADE5,7 ADE17 ADE6 ATP2 YNK1 ADE2 CD36_63930 CD36_18110 APT1 CYR1 ADE12

GO term: purine ribonucleotide biosynthetic process
The chemical reactions and pathways resulting in the formation of a purine ribonucleotide, a compound consisting of ribonucleoside (a purine base linked to a ribose sugar) esterified with a phosphate group at either the 3' or 5'-hydroxyl group of the sugar.
Identifier: GO:0009152
Synonyms: purine ribonucleotide anabolism; purine ribonucleotide biosynthesis; purine ribonucleotide formation; purine ribonucleotide synthesis
Parent terms: is a purine nucleotide biosynthetic process; is a purine ribonucleotide metabolic process; is a ribonucleotide biosynthetic process
Child terms with annotated genes: AMP biosynthetic process (3); cAMP biosynthetic process (1); GTP biosynthetic process (1); IMP biosynthetic process (5); ATP biosynthetic process (2); purine ribonucleotide salvage (2)
